Organism: Homo sapiens
Source: Enrichr library Rare Diseases AutoRIF ARCHS4 Predictions
Set type: genes associated with a disease
Resource: https://amp.pharm.mssm.edu/geneshot/

Genes (200):
ABCD1, ABHD12, ABR, ACP2, ACSL1, ACTN1, ACTN4, ADAM9, AGPAT3, AKT1, ANAPC2, ANKRD52, ANO6, ANXA11, ANXA6, AP1B1, AP5Z1, APH1A, APLP2, ARAP1, ARHGAP31, ARHGEF11, ARHGEF2, ARL8A, ATRN,
BCL3, C1QC, CAPNS1, CAPZB, CD68, CD81, CD9, CDC42BPB, CDC50A, CENPB, CHMP4B, CHPF2, CHST15, CLCN7, CLPTM1, CMTR1, COPG1, CREG1, CSF1R, CTSA, CTSB, CTSD, CTSZ, CYFIP1, DHX58,
DNAJC5, DPP7, ECE1, EHD1, EHD4, EMILIN2, ENG, EXOC7, FAM20C, FCGRT, FLII, FOSL2, FURIN, GAA, GAK, GBA1, GLUD1, GNAI2, GNB2, GNS, GPR107, GRINA, GRN, H6PD, HDLBP,
HELZ2, HEXB, HLA-A, HTRA1, ICAM1, IFIT3, IFNGR2, IGF2R, IL13RA1, INF2, ISY1-RAB43, ITGB5, ITM2B, LAMB2, LAMP1, LASP1, LRP1, LRP10, MAN1B1, MAN2B1, MAPKAPK2, METRNL, MGAT1, MINK1, MMP14,
MOB3C, MOGS, MVP, MYH9, MYO9B, NACC2, NAGLU, NAPA, NDST1, NFE2L1, NFKB2, NIBAN2, NINJ1, NOTCH2, NUCB1, OAS2, OGFR, OGFRL1, OSCAR, PACSIN2, PARP10, PDXK, PFKFB3, PHRF1, PICALM,
PLD3, PLEKHM2, PLEKHO2, PLXNB2, PLXND1, PNPLA6, PPARD, PPP1R12C, PPP1R9B, PSAP, PXDC1, RAB35, RAB5C, RAB7A, RAPGEF1, RASSF4, RGL1, RIPK1, RNF19B, RNH1, RRBP1, RXRA, SBNO2, SCAF1, SCARB2,
SDF4, SEC61A1, SIGLEC1, SIRPA, SLC12A4, SLC15A3, SLC38A10, SLC39A7, SPHK1, SPSB1, SQOR, SQSTM1, STAB1, STAT2, STAT6, SUPT6H, SURF4, SUSD6, SZRD1, TAOK2, TBC1D2B, TBC1D9B, TCIRG1, TFE3, TGOLN2,
TICAM1, TIMP2, TLN1, TMBIM1, TMEM127, TMEM63B, TNFRSF1A, TNIP1, TNS3, TOM1, TPCN1, TPD52L2, TPP1, TRIM25, TSPAN4, TYMP, UNC93B1, UPF1, USF2, VASP, WDR1, WDR81, ZDHHC5, ZSWIM8, ZYX

Set: Encephalopathy-basal ganglia-calcification
